# trr (trithorax-related) (part 1 of 2)

Organism: Drosophila melanogaster
Source: TFLink, small- and large-scale evidence

Targets (5329):
0670 1 128up 14 14-3-3epsilon 14-3-3zeta 18w 18w-RA 4E-T a a10 a6 Aats-gly-RB Aats-lys-RC ABCD Abcd3 abd-A abitram Abl Abp1 abs Ac76E Acadvl ACAT Acat1
Acbp1 ACC AcCoAS Ace Acf achi Ack Ack-like Acn Acox57D-p Acph-1 Acsl Acsl-RA ACSL1 Acsx1R Acsx2 Act42A Actbeta ACXD Acyp2 Ada Ada2a Ada3 Adar Adat1
ADD1 Adf1 Adgf-A Adgf-A2 AdipoR Adss Aduk Aef1 Afg3l2 aft ago AGO1 AGO3 Agpat1 Agpat2 Agpat4 Agps agt Ahcy AhcyL1 AIMP1 AIMP2 AIMP3 ais Ak3
Akap200 akirin Akt Aladin AlaRS alc Ald1 Aldh-III Aldh-III-RE Aldh-III-RI Aldh7A1 Alg-2 Alg1 Alg10 Alg11 Alg13 Alg3 Alg9 alien ALiX AlkB Alms1a Alp12 Alp4 alph
alph-RE alpha-catenin-related-RA alpha-Catr alpha-Est10 alpha-Est7 alpha-Man-Ia alpha-Man-Ib alpha-Man-IIa alpha-Man-IIb alpha-PheRS alpha-Spec alpha4GT1 alphaSnap alphaTub84B Alr AlstR-RB alt Ama amon AMPdeam Amph AMPKalpha Amun Amy-d Amy-p
ana ana1 ana2 Ance Ance-5 angel Ank Ankle2 anne Anp Anp32a Ant2 AnxB11 AnxB9 aop ap AP-1-2beta AP-1mu AP-2alpha AP-2mu Apc aPKC Aplip1 apolpp Apoltp
Appl Aps apt apt-RB Apt1 AQP aqz Arc1 Arc2 Arc42 Archease Arf1 Arf4 Arf6 ArfGAP1 ArfGAP3 Arfip Argk1 Argp ArgRS ArgRS-m ari-1 ari-2 Arl1 Arl2
Arl4 Arl5 armi Arms Arp10 Arp2 Arp3 Arp53D Arpc1 Arpc2 Arpc5 arr Ars2 Art4 Art7 Art8 Arts aru aru-RA arx Asap Asator asf1 ash1 ash2
asl AsnRS AsnS asp AspRS-m asrij ast AstA-R1 asun Asx Atac2 Atac3 ATbp Atet Atf-2 Atf3 Atf6 Atg12 Atg13 Atg14 Atg16 Atg17 Atg18a Atg18b Atg3
Atg4a Atg5 Atg8a atl atms atos Atox1 ATP6AP2 ATP7 ATP8A Atpalpha ATPCL ATPsynB ATPsynbeta ATPsynC ATPsynCF6 ATPsynD ATPsynF ATPsynG ATPsyngamma Atx2 Atxn7 aub aurA aurB
aus aux ave Awh Axn Axs Axs-RB Axud1 az2 B-H1 B52 bab2 Bacc Baldspot ball bam Bap170 Bap55 barc bark baz bbc bbc-RB bbg bbg-RC
BBIP1 BBS1 BBS1-RA bbx bc10 Bcat bcd BcDNA BcDNA.GH02340 BcDNA.GH02712 BcDNA.GH03108 BcDNA.GH04637 BcDNA.GH05095 BcDNA.GH06193 BcDNA.GH06717 BcDNA.GH07466 BcDNA.GH08385 BcDNA.GH08789 BcDNA.GH09358 BcDNA:LD21794 bchs BckdhA BckdhB BCL7-like bcn92
Bdbt bdg Bdp1 bdwf be beag bel Bem46 ben Best1 Best2 Bet3 beta'COP beta-Man beta-PheRS beta-Spec beta4GalNAcTB beta4GalT7 betaCOP betaGlu betaTub60D BG:DS00941.11 BHD bi bic
BicD Bicra bif BigH1 Bin1 bin3 bip2-RA Bka Blm Blos1 Blos4 blot blot-RB blot-RC blow blow-RA blow-RB blp blw bmm BNIP3 bnl bocks BOD1 Boh2
boi boi-RD bol bon bonsai bor bora BORCS6 BORCS7 borr botv bowl BoYb Br140 brat Brca2 Brd8 Bre1 brk brm brn Bro Brr2 bru-2-RE bru2
Bruce Bruce-RA brv3 BRWD3 bs Bsg BTBD9 BtbVII btd BthD Btk Btnd btz btz-RB Bub1 Bub3 BubR1 Buffy bug BuGZ Bulli bun bves bwa Bx
by bys c c(3)G c11.1 c12.1 c12.2 C15 C3G ca CaBP1 cac cactin cad Cad87A Cadps Caf1-105 Caf1-105-RA Caf1-180 Caf1-180-RB cag CalpA CalpB Calr Cals
caly Cam CaMKI CaMKII Camp Camta cana CanA-14F CanB2 CAP Cap-D2 Cap-D3 Cap-D3-RA Cap-G Cap-H2 Cap-H2-RB Cap-RA Caper Capr caps capt CASK cass Cat cathD
Catsup caup cav caz cbc Cbl CBP Cbp20 Cbp80 Golgin97 cbt Ccdc114 Ccdc58 Ccdc85 CCHa1-R Cchl Ccm3 Ccs CCS-RA CCS-RB CCT2 CCT3 CCT6 CCT7 CCT8
Ccz1 CD98hc CDase Cdc14 Cdc27 Cdc37 Cdc42 Cdc5 Cdc50 Cdc6 Cdc7 Cdep CdGAPr cdi cdi-RA Cdk2 CDK2AP1 Cdk4 Cdk7 Cdk8 Cdk9 cdm CecC ced-6 CenB1A
cenB1A-RB CenG1A Cep135 Cep97 cer Cerk cert cerv Cf2 Cfp1 Cftr CG10011 CG10026 CG10077 CG10089 CG10139 CG10147 CG10151 CG10151-RD CG10171 CG10177 CG10186-RA CG10194 CG10195 CG10222
CG10232 CG1024 CG10249-RJ CG10254 CG10260-RB CG10265-RB CG10274 CG10286 CG10324 CG10332 CG10333 CG10347 CG10348 CG10353 CG10353-RD CG10355 CG10375 CG10405 CG10413 CG10418 CG10431 CG10431-RA CG10433 CG10444 CG10445
CG10462 CG10466 CG10470 CG10494 CG10508 CG10508-RG CG10508-RH CG10509 CG10510 CG10512 CG10512-RA CG10516 CG10543 CG10543-RC CG10561 CG10565 CG10576 CG10581 CG10584 CG10600 CG10602 CG10631 CG10646 CG10727 CG10731
CG10731-RA CG10738 CG10738-RA CG1074 CG10747 CG10803 CG10809 CG10854 CG10866 CG10874 CG10874-RB CG10903 CG10904 CG10914 CG1092 CG10927 CG10947 CG10948 CG10948-RB CG10949 CG10959 CG10982 CG11030 CG11049-RE CG1105
CG11050 CG11071-RA CG11076 CG11089 CG11109 CG11122 CG11123 CG11125 CG11138-RC CG11149 CG11151 CG1116 CG11178 CG11180 CG11180-RA CG11198-RA CG11200 CG11247 CG11279 CG11279-RA CG11333 CG11352-RD CG11357 CG11360 CG11362
CG11367 CG11379 CG11382 CG11396 CG11398 CG11400 CG11403 CG11409 CG11413 CG11414 CG11417 CG1142 CG11444 CG1146 CG11504-RA CG11523 CG11555 CG11560 CG11560-RA CG11563 CG11586 CG11597 CG11597-RA CG11601 CG11608
CG11608-RA CG11617 CG11679 CG11686 CG11714 CG1172 CG11737 CG11771 CG11776-RA CG11777 CG11777-RA CG11779 CG11779-RA CG11779-RB CG11788 CG11791 CG11811 CG11815 CG11825 CG11838-RB CG11839 CG11839-RA CG11857 CG11859-RA CG11870-RC
CG11872-RA CG11873-RA CG11882 CG11883 CG11885 CG11920 CG11927 CG11935 CG11963-RB CG11964 CG11970 CG11975 CG11983 CG12010 CG12010-RB CG12016 CG12054 CG12077-RA CG12081 CG12104 CG12107 CG12112 CG12118 CG12121 CG12123
CG12128 CG12128-RA CG12129 CG12155 CG12159 CG12159-RA CG12170 CG12171 CG12177 CG12182 CG12236 CG12237 CG12258 CG12288 CG12288-RA CG12290 CG12299 CG12301 CG12316 CG1233 CG12338-RA CG12379 CG12384 CG12391 CG12395
CG12522 CG12522-RA CG12541 CG12560 CG12567 CG12567-RC CG12567-RE CG12576 CG12605 CG12605-RC CG12608 CG12617 CG12617-RA CG1265 CG12659 CG12698 CG12702 CG12713 CG12728 CG12730 CG12746 CG1275 CG12765-RA CG12768 CG12772-RA
CG12773 CG12811 CG12818 CG12848 CG12849 CG12851 CG12863 CG12863-RA CG12877 CG12929 CG12929-RA CG12929-RB CG12942 CG12945 CG12948 CG12950-RA CG12974 CG12986 CG12991 CG13004 CG13004-RA CG13005 CG13014 CG13036-RA CG13084
CG13084-RA CG13086 CG13087-RA CG13097 CG13117 CG13123 CG13148 CG13151 CG13151-RA CG1316 CG1317 CG13177 CG13192 CG13197 CG13204 CG13284 CG13284-RB CG13321 CG13326 CG13339 CG13339-RA CG13344 CG13344-RA CG13366-RB CG13372
CG13373 CG13384 CG13384-RF CG13390 CG13390-RA CG13392 CG13398 CG13484 CG13501 CG13531 CG13551 CG13559 CG13559-RA CG13560 CG13560-RA CG13585 CG13594 CG13599 CG13603 CG13623 CG13625 CG13630 CG13631 CG13667 CG13667-RB
CG13671 CG13689 CG13692 CG13694 CG13698 CG13707 CG1371 CG13742 CG13751 CG13762-RB CG13766 CG13771 CG13775 CG13775-RA CG13776 CG13784 CG13800-RA CG13807 CG13810 CG13810-RA CG13887 CG13887-RB CG13887-RC CG13893 CG13896
CG13901 CG13907 CG13912 CG13921 CG13921-RC CG13933 CG13955 CG13982 CG14036 CG14036-RA CG14053 CG14053-RA CG1407 CG14074 CG14085 CG14102 CG14102-RA CG14103 CG14130 CG14135 CG1416 CG14186 CG14194 CG14200 CG14200-RA
CG14207 CG14207-RA CG14210 CG14220 CG14223 CG14235-RA CG14244 CG14252 CG14253 CG14270 CG14273 CG14285 CG14292 CG14292-RA CG14312 CG14322 CG14339 CG14352 CG14408 CG14408-RC CG14411 CG14414 CG14435 CG14441 CG14442
CG14442-RA CG14450 CG14450-RA CG14451 CG14464 CG14478 CG14502 CG14523-RA CG14527-RA CG14543 CG14613 CG14629 CG14641 CG14645 CG14646 CG14647 CG14657 CG14664 CG14664-RA CG14671 CG14676 CG14696 CG14696-RA CG14712 CG14721
CG14755-RA CG14764 CG14764-RA CG14764-RB CG14767 CG14767-RB CG14770 CG14786-RA CG14795 CG14796-RA CG14829 CG1486 CG14860 CG14882 CG14882-RA CG14883 CG14903 CG14907 CG14907-RB CG1492 CG14929-RA CG14965 CG14971 CG14995 CG14995-RC
CG14995-RD CG15019 CG15025 CG1504 CG15073 CG15082 CG15083 CG15097 CG15098 CG15111 CG15117 CG15117-RC CG15118 CG15120 CG15120-RA CG1513 CG15160 CG15208 CG15213 CG15246 CG15279 CG15308 CG15308-RB CG15317 CG1532
CG15335-RB CG15347 CG15347-RB CG15356 CG15356-RA CG15362 CG15375 CG15386 CG15387 CG15387-RA CG15390 CG15432 CG15439 CG15443 CG15445 CG15456 CG15456-RA CG15465 CG15517 CG15523-RB CG15525 CG15528 CG15535 CG15536 CG15561
CG15599 CG15599-RA CG15609-RE CG15653 CG15653-RA CG15695 CG1571 CG15717 CG15742 CG15742-RC CG15744-RA CG15747 CG1575 CG15771 CG1578 CG1582 CG15828-RB CG15861 CG15877 CG15881-RA CG15891-RA CG15892 CG15912 CG15916 CG15930
CG1602 CG1603 CG1607 CG1622 CG1628 CG1632 CG1636 CG1637 CG1648 CG1663 CG1671 CG16711 CG16718-RB CG16721 CG16753 CG1677 CG16779 CG16779-RA CG16787 CG16804 CG16833-RB CG16849-RA CG16890 CG16903 CG16972
CG16986 CG16989 CG17002 CG17019 CG1703 CG17068 CG17078 CG17090-RA CG17186 CG17209-RC CG17219 CG17221 CG17224 CG17230 CG17249 CG17264 CG17266 CG17271 CG17292 CG17294 CG17321 CG17327 CG17328 CG17337-RA CG17343
CG17359 CG17364 CG17370-RC CG17375 CG17375-RA CG17385 CG17494-RB CG17508 CG17508-RA CG17544 CG17568 CG17570 CG17574 CG17597 CG17612 CG17612-RA CG17625 CG1764 CG17648 CG17660 CG17681 CG17681-RA CG17689-RA CG17691-RA CG17691-RE
CG17691-RG CG17712 CG17721 CG17734 CG17734-RB CG17746 CG17768 CG17816 CG17829-RC CG17834 CG17838-RE CG17838-RF CG17841 CG17855 CG17883 CG17928 CG17930 CG17977 CG17985 CG18004 CG18004-RA CG18011 CG18048 CG18065-RA CG1809
CG18094 CG1812 CG18135 CG18135-RA CG18135-RC CG18135-RD CG18170 CG18190 CG18190-RB CG18213 CG18213-RB CG1824 CG18249 CG18249-RA CG18259 CG18273 CG18278 CG18418 CG18418-RA CG1847 CG18476 CG18528 CG18659 CG18659-RA CG18731
CG18731-RA CG18766 CG18815-RA CG18870 CG1896 CG1902 CG1910 CG1927 CG1941 CG1946 CG1951 CG1965 CG1971 CG1998 CG2003 CG2006 CG2021 CG2059 CG2063 CG2116 CG2124 CG2126 CG2129 CG2147 CG2162
CG2186 CG2201 CG2202 CG2211 CG2217 CG2224 CG2225 CG2246 CG2247 CG2258 CG2260 CG2310 CG2321 CG2493 CG2519 CG2604 CG2608 CG2685 CG2694 CG2701 CG2712 CG2747 CG2765 CG2790 CG2807
CG2852 CG2865 CG2875 CG2887 CG2906 CG2907 CG2909 CG2921 CG2924 CG2926 CG2930 CG2931 CG2938 CG2991 CG2993 CG30001 CG30005-RA CG30015 CG30020 CG30022 CG30051-RC CG3008 CG30089 CG3009 CG30091
CG30091-RA CG30103 CG30115-RE CG30122 CG30122-RB CG30156 CG30182 CG30280 CG30289 CG30338 CG30346 CG30349 CG3036 CG30387-RG CG30389 CG30392 CG30392-RA CG3040 CG30428 CG30466 CG30466-RA CG30491 CG30492 CG30492-RE CG3065
CG3085 CG3091 CG31033-RB CG31033-RE CG3104 CG31041 CG31041-RA CG31063 CG31064 CG31064-RE CG31075 CG31109 CG31122 CG31123 CG31125 CG31126 CG31126-RA CG31141 CG31149-RA CG31169 CG31169-RB CG31188 CG31195 CG31211 CG31224
CG31232 CG31251 CG31279 CG31279-RB CG31287 CG31287-RA CG31337 CG31342 CG31360 CG31367-RA CG31381 CG31381-RA CG31493 CG31495 CG31516 CG31522 CG31522-RD CG31548 CG3156 CG31601 CG31601-RA CG31619-RB CG3163 CG31635 CG31637
CG3164 CG3165 CG31650 CG31678 CG31688 CG31689 CG31705 CG31720-RA CG31729 CG31751 CG31759 CG31759-RC CG3176 CG31763-RA CG31789 CG31798 CG31800 CG31812-RB CG3184 CG31875 CG31875-RA CG31886 CG31917 CG31922 CG31928
CG31937 CG31937-RA CG31998 CG31998-RA CG32016-RC CG32017 CG32043-RC CG32061 CG32074 CG32091 CG32095 CG32133-RA CG32161 CG32164-RA CG32176 CG32194 CG32195 CG32195-RA CG32196 CG32221 CG32243 CG3225 CG3226 CG32263-RA CG32264
CG32264-RB CG32264-RE CG32264-RF CG32276 CG32301 CG32301-RC CG32306-RD CG32313 CG32316 CG32318 CG32365 CG32369 CG32372-RA CG32409 CG32425 CG32428 CG32428-RA CG32436 CG32448 CG32452 CG32452-RB CG32473 CG32473-RA CG32473-RB CG32473-RC
CG32483 CG3251 CG32521-RA CG3253 CG32536 CG32549-RA CG32554 CG32573 CG32573-RA CG32576 CG32579 CG32584 CG32625 CG32626-RD CG32638 CG32640 CG32647 CG32679 CG32679-RA CG32700 CG32705 CG32708 CG32708-RA CG32717-RA CG32756
CG32763-RA CG32767 CG32767-RB CG3277 CG32772 CG32782-RC CG32801 CG32808 CG32808-RA CG32812 CG32817 CG32817-RA CG32832 CG32856 CG32920 CG3294 CG32955 CG32982 CG33017 CG33017-RB CG33047 CG33062 CG3308 CG3309 CG33111
CG33116 CG33120 CG33144 CG33155 CG33158 CG33170 CG33170-RA CG33171-RE CG33177 CG33199 CG33203 CG33232-RA CG33256-RA CG33260-RB CG33260-RC CG33272 CG33298 CG33303-RA CG3335 CG33465 CG33465-RB CG33474 CG33474-RA CG33493 CG33493-RA
CG33515-RA CG33523 CG33523-RD CG33558-RA CG3358 CG33632 CG33635 CG33635-RA CG33679 CG33679-RA CG3368 CG33691-RB CG33695 CG33791 CG33791-RB CG33932 CG33941 CG33977-RA CG33981 CG33995 CG34001 CG34001-RA CG34005 CG34005-RA CG34005-RB
CG34015 CG3402 CG34022-RA CG34033 CG34033-RA CG34039-RA CG34054 CG34054-RA CG3407 CG3408 CG34117 CG34117-RA CG34125 CG34125-RA CG34126 CG34126-RB CG34132 CG34133 CG34136-RA CG34140 CG34148 CG34148-RA CG34149 CG34150 CG34163
CG34164 CG3419 CG3420 CG34200 CG34203 CG34208 CG34213 CG34213-RA CG34229 CG34244 CG34250 CG34288 CG34290 CG34299 CG34308 CG34310 CG34313 CG34315 CG34334 CG34339-RB CG34345 CG34346-RD CG34347 CG34348 CG34352-RA
CG34353 CG34354 CG34354-RE CG34355 CG34359-RC CG3436 CG34370 CG34376 CG34404 CG34406 CG34408 CG34415-RC CG34417 CG3448 CG3457 CG3500 CG3505 CG3548 CG3552 CG3587 CG3609 CG3618 CG3626 CG3632 CG3641
CG3655 CG3698 CG3702 CG3703 CG3726 CG3732 CG3735 CG3740 CG3744 CG3748 CG3764 CG3770 CG3776 CG3777 CG3788 CG3793 CG3808 CG3815 CG3829 CG3847 CG3860 CG3884 CG3884-RB CG3894 CG3902
CG3909 CG3918 CG3961 CG40045 CG40045-RA CG40191 CG40191-RB CG4036 CG40451-RA CG4049 CG4069 CG4098 CG4101 CG41099 CG4119 CG41378 CG41378-RA CG41623-RA CG4174 CG4199 CG42232 CG42233 CG42233-RB CG42238 CG42238-RA
CG42245 CG42245-RA CG42258 CG42260 CG42260-RA CG42268 CG42286-RA CG42299 CG42307 CG42313-RA CG42321-RH CG42324 CG42331 CG42336 CG42340 CG42353 CG42354 CG42360 CG42361 CG42361-RA CG42371 CG42376 CG4238 CG42382 CG42388-RF
CG42389-RG CG42488 CG42496 CG42497 CG42507 CG42512 CG42516 CG42524 CG42526 CG42535 CG42535-RA CG42536 CG42536-RA CG42542 CG42560-RA CG42568 CG42613 CG42663 CG42663-RB CG42674 CG42680 CG4269 CG42697 CG42699 CG42711
CG42724 CG42740-RA CG42741 CG42788 CG42806-RB CG42810 CG42813-RA CG42832 CG4286 CG42867 CG4293 CG4294 CG43064 CG43074 CG43074-RA CG43078 CG43113 CG4313 CG4318 CG43190 CG43191 CG43229 CG43293 CG4332 CG43322
CG4338 CG43389 CG4360 CG43658 CG43736 CG43739 CG43783 CG43844 CG43886 CG4390 CG43954 CG4404 CG44088 CG44194 CG4424 CG44286 CG44303 CG4440 CG4452 CG44532 CG4455 CG44774 CG44836 CG44838 CG4496
CG45049 CG45085 CG45086 CG45087 CG45088 CG45092 CG45100 CG45218 CG45263 CG4537 CG45428 CG4553 CG4554 CG45544 CG4558 CG4565 CG4586 CG4598 CG4610 CG4612 CG4615 CG4627 CG46280 CG46281 CG4629
CG4630 CG46303 CG46306 CG46307 CG46309 CG46311 CG46312 CG46339 CG46385 CG46491 CG4678 CG4707 CG4768 CG4820 CG4822 CG4826 CG4829 CG4831 CG4853 CG4854 CG4856 CG4860 CG4884 CG4887 CG4896
CG4927 CG4949 CG4970 CG4975 CG4984 CG5004 CG5013 CG5026 CG5056 CG5087 CG5104 CG5112 CG5114 CG5116 CG5126 CG5131 CG5134 CG5149 CG5174 CG5180 CG5196 CG5214 CG5250 CG5273 CG5274
CG5276 CG5281 CG5290 CG5292 CG5339 CG5346 CG5355 CG5364 CG5386 CG5388 CG5390 CG5439 CG5446 CG5447 CG5455 CG5478 CG5500 CG5510 CG5515 CG5555 CG5558 CG5569 CG5592 CG5644 CG5653
CG5674 CG5707 CG5708 CG5726 CG5757 CG5767 CG5787 CG5793 CG5800 CG5805 CG5808 CG5822 CG5823 CG5853 CG5877 CG5880 CG5885 CG5888 CG5916 CG5946 CG5953 CG5986 CG6001 CG6005 CG6006
CG6023 CG6040 CG6083 CG6094 CG6106 CG6126 CG6154 CG6163 CG6178 CG6191 CG6204 CG6231 CG6236 CG6293 CG6294 CG6299 CG6301 CG6310 CG6324 CG6325 CG6329 CG6330 CG6333 CG6340 CG6418
CG6420 CG6424 CG6425 CG6443 CG6465 CG6470 CG6479 CG6547-RA CG6565 CG6574 CG6602 CG6638 CG6656 CG6678 CG6685 CG6686 CG6695 CG6700 CG6761 CG6766 CG6785 CG6788 CG6791 CG6805 CG6833
CG6843 CG6845 CG6847 CG6878 CG6891 CG6908 CG6922 CG6928 CG6959 CG6961 CG6983 CG6984 CG6999 CG7006 CG7011 CG7029 CG7044 CG7071 CG7099 CG7101 CG7115 CG7120 CG7130 CG7133 CG7156
CG7166 CG7168 CG7220 CG7227 CG7246 CG7255 CG7272 CG7289 CG7322 CG7326 CG7341 CG7369 CG7370 CG7376 CG7381 CG7382 CG7386 CG7394 CG7408 CG7458 CG7460 CG7477 CG7484 CG7488 CG7492
CG7509 CG7518 CG7523 CG7530 CG7536 CG7546 CG7564 CG7565 CG7600 CG7627 CG7646 CG7656 CG7692 CG7706 CG7720 CG7737 CG7739 CG7785 CG7789 CG7791 CG7800 CG7849 CG7857 CG7871 CG7878
CG7879 CG7881 CG7888 CG7889 CG7906 CG7914 CG7943 CG7945 CG7966 CG7985 CG7987 CG7991 CG7997 CG8001 CG8004 CG8010 CG8020 CG8026 CG8032 CG8036 CG8046 CG8064 CG8066 CG8079 CG8089
CG8097 CG8112 CG8132 CG8142 CG8149 CG8155 CG8173 CG8176 CG8180 CG8187 CG8191 CG8195 CG8206 CG8229 CG8249 CG8289 CG8298 CG8301 CG8312 CG8319 CG8323 CG8326 CG8366 CG8379 CG8389
CG8405 CG8419 CG8441 CG8446 CG8461 CG8468 CG8478 CG8490 CG8500 CG8507 CG8526 CG8531 CG8547 CG8569 CG8578 CG8613 CG8617 CG8642 CG8671 CG8673 CG8675 CG8677 CG8679 CG8778 CG8788
CG8810 CG8814 CG8818 CG8837 CG8861 CG8892 CG8915 CG8924 CG8927 CG8944 CG8950 CG8993 CG9008 CG9018 CG9030 CG9044 CG9067 CG9114 CG9135 CG9147 CG9150 CG9171 CG9175 CG9205 CG9215
CG9216 CG9240 CG9288 CG9300 CG9302 CG9304 CG9328 CG9330 CG9331 CG9344 CG9346 CG9356 CG9360 CG9380 CG9391 CG9399 CG9406 CG9427 CG9436 CG9467 CG9469 CG9485 CG9536 CG9547 CG9577
CG9599 CG9636 CG9641 CG9646 CG9663 CG9674 CG9727 CG9743 CG9752 CG9775 CG9784 CG9795 CG9798 CG9837 CG9839 CG9855 CG9875 CG9902 CG9915 CG9917 CG9921 CG9932 CG9945 CG9948 CG9986
CG9988 Charon chas chb Chc Chchd2 Chchd3 Chd1 Chd3 Chd64 CheA56a CheB38c CheB42c CheB42c-RA CheB93a CheB93b CheB93b-RA CHES-1-like CHES-1-like-RA CHES-1-like-RB Chi chic chico chif chinmo
chk CHKov1 Chmp1 chn CHOp24 Chpf Chrac-14 Chrac-16 Chsy Cht11 Cht2 ci CIA30 Ciao1 CIAPIN1 cib cic cid cin cindr Cip4 Cip4-RB Cipc Cirl Cisd2
ck Cka CkIalpha CkIIalpha CkIIalpha-i1 CkIIalpha-i3 CkIIbeta ckn Cks30A cl Clamp ClC-c Clic CLIP-190 Clp ClpX CLS clu cmet cn Cnb cnc Cndp2 cnir cnir-RA
cnk cnn cno Cnot4 Cnx99A Coa7 Cog2 Col4a1 colt comt Cont conu conv Coq2 Coq5 Coq6 Coq7 Coq9 Corin coro corolla Cortactin corto cos COX4
COX5A COX5B COX6B COX7A COX7AL2 COX7B COX7C COX7CL Cp110 Cp110-RC Cp190 cpa cpb Cpes cpo Cpr Cpr60D Cpsf100 Cpsf160 CR14117 Crag crc CrebA CrebB Creld
crim Crk crol CROT crp crq Crtc Cse1 Csk CSN1b CSN5 CSN6 CSN7 Csp CstF50 CstF64 csul csw ct CT19744 CtIP ctp Ctr1A Ctr1A-RA Ctr1B
Ctr9 CtsB CtsK1 CtsL1 cu Cubn2 cue Cul1 Cul2 Cul3 Cul4 Cul5 Cul6 cup cutlet cv cv-2 cv-c cwo cyc CycA CycB CycD CycE CycG
CycH CycH-RA CycT CycY Cyfip CYLD Cyp1 cyp33 Cyp40 Cyp4d20 Cyp4e2 Cyp6a16 Cyp6a22 Cyp6u1 Cyp6v1 Cypl cyr cyst Cyt-b5 Cyt-b5-r Cyt-c1 D D1 D12 D19A
D19B D2hgdh d4 da DAAM Daao1 Dab dac Dad daed dah Dak1-RA dally dap Dap160 dati daw Daxx dbo Dbp45A Dci dco DCP2 DCTN1-p150 DCTN3-p24
DCTN4-p62 DCTN6-p27 Dd Ddx56 Deaf1 Debcl defl Dek Dek-RC del Den1 Der-2 Det Df31 Dfd Dg Dgat2 Dgkepsilon dgo dgt3 dgt4 Dh31-R Dh31-R-RA Dh44 Dhc36C
